Organism: Caenorhabditis elegans
Source: Gene Ontology annotations
Aspect: biological process
Evidence codes: IBA biological aspect of ancestor; IGI genetic interaction

Genes annotated directly (3):
- nrx-1 (Neurexin-3-beta): involved in, IBA
- fkh-9 (Forkhead transcription factor fkh-9): involved in, IGI with daf-2 PMID:26675724
- bam-2 (Neurexin-related protein bam-2): involved in, IBA

Further genes annotated to more specific terms (34):
- aho-3 (Alpha/beta hydrolase domain-containing protein aho-3)
- bbs-8 (Tetratricopeptide repeat protein 8)
- casy-1 (Calsyntenin C-terminal domain-containing protein;Secreted calsyntenin-1)
- cat-2 (Biopterin-dependent aromatic amino acid hydroxylase family profile domain-containing protein;Tyrosine 3-monooxygenase)
- daf-11 (Receptor-type guanylate cyclase daf-11;guanylate cyclase)
- daf-22 (Non-specific lipid-transfer protein-like 2)
- dcr-1 (Death-promoting deoxyribonuclease)
- dop-1 (Dopamine receptor 1)
- dyf-11 (TRAF3-interacting protein 1)
- egl-4 (cGMP-dependent protein kinase;cGMP-dependent protein kinase egl-4)
- elpc-1 (Elongator complex protein 1)
- elpc-3 (Elongator complex protein 3)
- fbf-1 (Fem-3 mRNA-binding factor 1)
- gap-1 (C2 domain-containing protein;GTPase Activating Protein family;Ras GTPase-activating protein gap-1)
- gap-2 (Ras GTPase-activating protein gap-2)
- gap-3 (Ras-GAP domain-containing protein;SH2 domain-containing protein)
- gcy-22 (Receptor-type guanylate cyclase gcy-22)
- glr-1 (Glutamate receptor 1)
- gpa-2 (Guanine nucleotide-binding protein alpha-2 subunit)
- hen-1 (HEsitatioN behavior)
- hpl-2 (Chromobox protein homolog hpl-2)
- ins-6 (putative insulin-like peptide beta-type 5)
- ins-7 (Insulin-like peptide 7;putative insulin-like peptide beta-type 4)
- let-60 (Ras protein let-60)
- magi-1 (Guanylate kinase;Membrane-associated guanylate kinase, WW and PDZ domain-containing protein 2;PDZ domain-containing protein)
- mut-7 (Exonuclease mut-7)
- nep-2 (Neprilysin-2)
- nrde-3 (Nuclear RNAi defective-3 protein)
- odr-1 (guanylate cyclase)
- olrn-1 (G_PROTEIN_RECEP_F1_2 domain-containing protein)
- pkc-1 (Protein kinase C;Protein kinase C-like 1B)
- sra-11 (Serpentine receptor class alpha-11)
- tax-6 (Serine/threonine-protein phosphatase 2B catalytic subunit)
- ttx-3 (LIM/homeobox protein ttx-3)

GO term: learning
Any process in an organism in which a relatively long-lasting adaptive behavioral change occurs as the result of experience.
Identifier: GO:0007612
Parent terms: is a learning or memory
Child terms with annotated genes: associative learning (31); nonassociative learning (4)
